Organism: Homo sapiens
Source: Alliance of Genome Resources disease annotations
Evidence codes: IAGP association of genotype and phenotype; IEA electronic annotation

Associated genes (1):
- TIMP3 (TIMP metallopeptidase inhibitor 3): implicated via orthology, IEA based on Timp3 (Mmu) | implicated, IAGP

Disease: Sorsby's fundus dystrophy
A hereditary retinal dystrophy that is characterized by loss of central vision as a result of macular disease by the fourth to fifth decade and peripheral visual loss in late life, and that has material basis in autosomal dominant inheritance of heterozygous mutation in the TIMP metallopeptidase inhibitor 3 (TIMP3) gene on chromosome 22q12.
Identifier: DOID:0090114
Synonyms: Fundus Dystrophy, Pseudoinflammatory, of Sorsby; Macular Dystrophy, Hemorrhagic; SFD; Sorsby fundus dystrophy; TIMP3-RELATED CONDITION; TIMP3-RELATED DISORDERS
Parent terms: is a autosomal dominant disease; is a macular degeneration; is a hereditary retinal dystrophy
